# distal myopathy

Organism: Homo sapiens
Source: GenCC gene-disease validity submissions

Genes (2):
- DNAJB4 (DnaJ heat shock protein family (Hsp40) member B4): strong (autosomal dominant, PanelApp Australia) PMID:36264506 PMID:36512060; strong (autosomal recessive, PanelApp Australia) PMID:36264506 PMID:36512060
- KLHL9 (kelch like family member 9): moderate (autosomal dominant, PanelApp Australia) PMID:20554658

Identifier: MONDO:0018949
